# DIC in newborn

Organism: Homo sapiens
Source: Alliance of Genome Resources disease annotations
Evidence codes: IEP expression pattern

Associated genes (1):
- F3 (coagulation factor III, tissue factor): marker, IEP PMID:34246626

Identifier: DOID:11246
Synonyms: disseminated intravascular coagulation in newborn
Parent terms: is a disseminated intravascular coagulation
